Relations of Homo sapiens HOXD12 in curated interaction databases, through Pathway Commons

HOXD12 interacts with ACTN3 (IntAct/BioGRID) [PMID 32296183]; CABP2 (IntAct/BioGRID) [PMID 32296183]; CREBBP (BioGRID) [PMID 11585930]; DTX2 (IntAct/BioGRID) [PMID 32296183]; FGF14 (IntAct/BioGRID) [PMID 32296183]; FRS3 (IntAct/BioGRID) [PMID 32296183]; KLRB1 (BioGRID) [PMID 33961781]; MAF (BioGRID) [PMID 11036080]; MAFB (BioGRID) [PMID 11036080]; MAFF (BioGRID/HPRD) [PMID 11036080]; MAFG (BioGRID/HPRD) [PMID 11036080]; MAFK (BioGRID) [PMID 11036080]; MEIS1 (HPRD) [PMID 9343407]; MKRN3 (IntAct/BioGRID) [PMID 32296183]; POLR1C (IntAct/BioGRID) [PMID 32296183]; TFAP2D (IntAct/BioGRID) [PMID 32296183]; TP53 (BioGRID) [PMID 32807901]; TRAF1 (IntAct/BioGRID) [PMID 25416956]; TTC19 (IntAct/BioGRID) [PMID 32296183].